Organism: Homo sapiens
Source: Enrichr library GO Biological Process 2026
Set type: genes annotated to a Gene Ontology biological process
Resource: http://www.geneontology.org/

Genes (72):
ABL1, AGR2, ALOX15, APOA1, ARHGEF7, ARL2, C1QBP, CALR, CARMIL1, CASS4, CCDC80, CCL21, CCL25, CCL28, CCR7, CD36, CD3E, CDC42, CDH13, CDK6, CIB1, CRK, CRKL, CSF1, CSPG5,
CX3CL1, DOCK1, DOCK5, ECM2, EDIL3, EMP2, EPHA1, FBLN1, FBLN2, FERMT2, FGA, FGB, FGG, FLNA, FN1, FUT1, GSK3B, HACD1, HPSE, HTN1, ILK, JAK2, JUP, MDK, MYADM,
MYOC, NDNF, NEDD9, NPNT, NRP1, OLFM4, P4HB, PDGFB, PLEKHA2, PPM1F, PTK2B, RAC1, RAC3, RELL2, RREB1, S100A10, SFRP1, SKAP1, TESK1, TRIOBP, UTRN, VIT

Gene list: Positive Regulation of Cell-Substrate Adhesion (GO:0010811)
